Organism: Arabidopsis thaliana
Source: Gene Ontology annotations
Aspect: biological process
Evidence codes: IEA electronic annotation

Genes annotated directly: involved in, IEA (5):
Mfl1, AT2G26360, AT4G11440, SAMC2, SAMC1

GO term: S-adenosyl-L-methionine transmembrane transport
The directed movement of S-adenosyl-L-methionine across a membrane.
Identifier: GO:1901962
Synonyms: S-adenosylmethionine transmembrane transport; SAM transmembrane transport
Parent terms: is a S-adenosyl-L-methionine transport; is a transmembrane transport
